# thin lip

Organism: Mus musculus
Source: Mouse Genome Informatics, Mammalian Phenotype annotations of single-gene genotypes

lips having a reduced amount of soft tissue

Genes whose perturbation gives this phenotype (1):
- Sfn (stratifin): Sfn<Er>/Sfn<Er> PMID:479550

Further genes annotated to more specific terms (1):
- Pds5b (PDS5 cohesin associated factor B)

Identifier: MP:0003775
Parent terms: is a abnormal lip morphology
Child terms with annotated genes: thin upper lip (1)
